# MLXIP (MLX interacting protein)

Organism: Homo sapiens
Source: ChEA3 tissue library, hematopoietic
Content: genes co-expressed with the factor in samples of this tissue

Co-expressed genes (299):
SPTLC1P4, MTCO3P28, RARRES2P2, NDUFS5P3, RP11-51L5.7, RP11-335F8.2, MIP, MYO18A, TRMO, TCF3, SYVN1, AC104650.1, TTC7A, OR2T29, COQ10A, AHDC1, BCR, IGHVII-78-1, TNK2, RP11-51L5.5, PAX5, PPP4R1L, RP11-65N13.6, RP11-397P13.6, RCSD1,
DUSP26, FOXO6, INTS1, RASGRP2, SPPL2B, HIP1R, RAG1, BACH2, ASTE1, TAPT1, ZHX2, BCL7A, SLAIN2, AEBP1, NIBAN3, AKAP12, CRELD2, BAHCC1, TUBB4BP3, SBF1, RP11-276H19.4, PITPNM2, CIITA, ATP2A3, MED16,
PIK3CD, KREMEN2, FAM53B, PBXIP1, SYNE3, AC131097.4, RP11-613H2.3, AUTS2, CCDC187, PRKCG, IGHM, TRABD, LAT2, RAC1P7, DGKD, LEF1, AC004941.5, NOP53, TLE5, RP11-216L13.16, GRAP, IGLL1, TCL1A, LDLRAD4, ACSS1,
LOC440461, DTX1, COCH, ARHGAP33, MAPK8IP3, JUND, ASH2LP1, CD19, NEIL1, VDAC1P7, YBX3, AC005077.7, CD22, CIC, CD79A, CICP14, IQCN, MYO15B, IGLL3P, PBRM1, TP53I13, IGHV5-78, HCFC1, AC109815.2, NUMA1,
MME, EZR, OFD1, IGHV8-51-1, IGHV1-58, CDC42BPG, HMHB1, UHRF1, USP1, GPSM1, MEF2D, GRK2, PPP1R18, REPIN1, PIK3C2B, OR2T5, LRRC14B, SPTBN1, TBC1D10C, GNG7, AC006026.9, FAM193B, VPREB1, CD72, PLXNB1,
MKNK2, PLEKHM1P1, RP11-274B21.13, LRIG1, SPTLC1, ABCA7, SRRM2, ZMIZ1, FBRSL1, SELENOO, KMT2D, VPREB3, MAPKBP1, CARMIL2, PFKL, GIGYF1, NTN3, EDEM1, CSRNP1, GRAMD4, RP11-274B21.1, RB1, OR13A1, CRAMP1, SF1,
MPRIP, RIMS3, GDI1, LCN6, MLLT6, ARID1A, FKRP, CYFIP2, CALML6, NPY, MIS18BP1, SEPTIN9, VDAC1P2, SUN2, RBM38, LRCH4, ICOSLG, CBX4, SEMA6C, AFF3, RASAL1, DOT1L, CYTH3, PRKD2, MSI2,
GAB1, AKAP17A, PTMA, TMEM131L, MXD3, BTG2, CD74, ARID5A, JUP, MAFK, LIMD2, KIFAP3, KLF2P1, YWHAQP6, CXCR4, PPIAP23, ARPP21, LAPTM5, RIMKLB, MTND3P24, DOK3, FUS, RP11-958N24.1, KLHL14, ARHGEF18,
FPGS, ZSWIM8, SIPA1, IQSEC1, MLST8, DEPP1, RUBCNL, FSCN2, BAZ2A, TOP2B, HMGB2, EWSR1, IQSEC3P1, H1-10, WASF2, COX19, HNRNPA0, SYPL1, ARGLU1, MYO18B, H4C3, IGKV2OR2-10, NUDT19P4, PTTG2, IKZF1,
MLN, SH2B1, NFYC, LENG8, SLC35E2B, LCN10, ZNF608, MEGF6, BCL6B, KANK2, ZBTB18, CICP22, AMMECR1L, ILF3, DBH, RP11-12J10.3, N4BP3, ANAPC2, KLF16, SFPQ, HPS4, JMJD1C, SRF, TUBGCP6, CXXC5,
EBF1, ZNF316, RPS10P20, RP11-1212A22.1, PRB1, WASF1, PRR12, ERGIC1, GRAPL, CCDC188, AMN, ZNF70, OR52B5P, REXO1, HECTD4, HHIP, CTB-60B18.17, CD38, HMGN2P38, PRRC2B, KB-1572G7.5, CH507-9B2.2, CTC-281F24.5, NEURL4, TRAJ7,
RNF44, CLASRP, KMT2B, SEC63P1, PLEKHM1, UBBP5, SKOR1, NAV1, TEX14BP, SMARCA4, CTC-436K13.4, TUBA8, PKD1P1, MEX3C, ARHGAP4, RP4-816N1.8, DHPS, RP11-439I14.1, VDAC1P3, TEP1, RIPOR1, CAND2, ATXN2L, AC072052.7
